Organism: Homo sapiens
Source: Enrichr library Jensen DISEASES Experimental 2025
Set type: genes associated with a disease
Resource: http://diseases.jensenlab.org/

Genes (205):
DNMT3B, H3C6, RTKN2, SMIM19, MAML3, SLC38A3, TENM2, RHOA, C3orf62, LSM8, PLCL2, ZBTB20, RPS6KA4, PDE4B, YTHDF2, ELOVL3, ADGRV1, SIX2, ARFGAP1, COMMD7, RABEPK, NDUFAF2, BTN3A1, DRD2, CHRNA3,
CATSPERZ, HYKK, UBAP2L, TMX2, GNAI2, SCOC, EED, NKAIN4, POU4F2, ELAVL4, SGO1, VRK2, NT5C2, SEMA3B, ARHGAP25, FRRS1L, MAML2, NICN1, RUNX1T1, CCDC88B, FBXL15, MIA, KDM4A, ARID5B, RBM6,
TMEM245, CACNA2D3, CYP2A6, SLC39A8, FES, METTL15, GAPVD1, PSMA4, MAGI2, CAMKMT, RAB4B, ZNF804A, CTNNA2, NFKB2, SARDH, NUP210L, H1-3, RPEL1, SLC60A2, FURIN, H3C8, ECRG4, MSI2, TPM3, AMT,
PRDX5, HAX1, SNRPA, EFCAB8, COL20A1, SIX3, SCAI, PSD, LSMEM2, HDDC3, GNAI1, BLM, CHRNB4, SMIM15, TOX, HIKESHI, PTK2B, KCNK4, HSPA12A, NOL4L, SORCS2, OTX2, OPRD1, DPYD, EGLN2,
BANK1, H2BC9, BDNF, H3C7, PPP6C, H4C6, ESRRA, HYAL3, CHRNA6, LITAF, CHRNA4, SELENOH, TCTA, CHRNA5, CNIH3, GNAT1, DYM, KCNQ2, SHTN1, BTN2A2, DBH, MAPRE1, AKAP1, CTNND1, AGBL4,
PITX3, TTC29, KAT2B, SEMA6D, MAN2A2, FANCL, GBF1, BNC1, CYP2A7, TCF20, GPR137, ERC2, CHRNA2, UNC45A, H2BC10, ZNF184, VAX1, IFRD2, EPB41, SEMA3F, BAD, ERCC8, USP4, BTBD18, CTTNBP2,
ST3GAL3, TMEM170B, CNOT4, IREB2, LIPG, APLF, DPP4, ENO4, PLCB3, CLU, ZNF391, TANK, HSPA5, SORL1, RCCD1, ASXL1, MTMR2, SLC4A10, TRMT112, CNNM2, ANKS1B, SCARA3, NCK2, RMI2, ZSWIM6,
MED19, H4C8, SH3GL3, RBM5, NCAM1, H4C7, BARHL2, PTPRF, C20orf203, REV3L, LYSMD3, LTAP1, CADM2, PROKR1, CHRNB3, CEP57, C18orf32, BTN3A2, ZDHHC5, FOXP2, HDGFL3, FAM163B, CTNNAL1, RPL17, MYMK,
TMPRSS5, PRC1, ADAMTSL2, PSAPL1, EPHX2

Gene set: SUBSTANCE DEPENDENCE
